neurotransmitter reuptake
Mus musculus, miEAA, miRPathDB GO Biological process mature

microRNAs (5):
- mmu-miR-3097-5p
- mmu-miR-471-3p
- mmu-miR-1b-3p
- mmu-miR-1983
- mmu-miR-412-3p
